Methylcobalamin deficiency type cblDv1 ORPHA:308380
Homo sapiens, Enrichr library Orphanet Augmented 2021

Set type: genes associated with a disease
Resource: http://www.orphadata.org/

Genes (101):
SRP54, BCAS2, RSL24D1, VTA1, MRPL47, NIPA2, TMED2, MAIP1, OSTC, NDUFV2, KARS1, VDAC2, CDC123, DPM1, DLD, KGD4, RARS1, ATP5F1C, PSMA4, MRPL39, CIAO2A, TIMM17A, RAMAC, MRPL13, POMP,
TXNDC9, SNRPE, ASNSD1, UCHL3, MRPL32, MRPS10, PSMD10, TIMM23, GPN3, NDUFAB1, ALG5, TAF9, PSMB1, TRMT10C, PSMD14, NOP10, C1GALT1C1, MRPL51, TIPRL, NIP7, EIF3I, ATP5PB, MRPL18, PSMA3, SDHD,
CNIH1, HCCS, SDHB, NDUFB3, SNRPG, PRELID3B, NUP37, SNRPB2, POLR2K, PSMA2, COPS3, DRG1, MRPS35, VBP1, PSMC2, MOSPD1, MRPL1, METTL5, EIF3M, TFB2M, TRIAP1, CDK7, CCT8, GHITM, COPS4,
DPY30, MRPL15, BTF3, TSN, COMMD8, RPF1, PSMA5, LYPLA1, SF3B6, COPB1, PSMB7, SELENOF, DCPH1, PRDX3, ESD, EIF2A, NDUFA12, PSMA1, PSMG2, EIF2S1, MMADHC, GPN1, PLRG1, AIMP1, RTCB,
TMEM126A
